# MKNK2 (MAPK interacting serine/threonine kinase 2)

Organism: Homo sapiens
Source: PTMsigDB
Category: kinase substrate sites from in vitro kinase-to-phosphosite screens

Substrates and sites (54):
- ACTB (actin beta): S365
- ANXA1 (annexin A1): S173
- ARFGAP3 (ARF GTPase activating protein 3): S393
- ATP5F1A (ATP synthase F1 subunit alpha): S176
- ATP6V1G1 (ATPase H+ transporting V1 subunit G1): S68
- BCLAF1 (BCL2 associated transcription factor 1): S317; S295
- CALD1 (caldesmon 1): S12; S17
- CCT2 (chaperonin containing TCP1 subunit 2): S470
- CLASP1 (cytoplasmic linker associated protein 1): S545
- CLIP1 (CAP-Gly domain containing linker protein 1): S193
- CNN3 (calponin 3): S213
- DDX27 (DEAD-box helicase 27): S79
- DLGAP5 (DLG associated protein 5): S15
- EEF1B2 (eukaryotic translation elongation factor 1 beta 2): S141
- EEF1D (eukaryotic translation elongation factor 1 delta): S70
- EIF2A (eukaryotic translation initiation factor 2A): S501
- GAPDH (glyceraldehyde-3-phosphate dehydrogenase): S148
- HNRNPA2B1 (heterogeneous nuclear ribonucleoprotein A2/B1): S198
- HNRNPU (heterogeneous nuclear ribonucleoprotein U): S248; S780
- HSPA4L (heat shock protein family A (Hsp70) member 4 like): S586
- HSPB1 (heat shock protein family B (small) member 1): S15; S176
- HYPK (huntingtin interacting protein K): S65
- IFRD1 (interferon related developmental regulator 1): S14
- LIMA1 (LIM domain and actin binding 1): S315
- LIMCH1 (LIM and calponin homology domains 1): S970
- LUZP1 (leucine zipper protein 1): S878
- MAT2B (methionine adenosyltransferase 2 non-catalytic beta subunit): S9
- MKI67 (marker of proliferation Ki-67): S648
- MKNK2 (MAPK interacting serine/threonine kinase 2): S452; S454; S74; S437; S440
- MPZL1 (myelin protein zero like 1): S136
- PAK4 (p21 (RAC1) activated kinase 4): S41
- PCNA (proliferating cell nuclear antigen): S152
- PEBP1 (phosphatidylethanolamine binding protein 1): S54
- PLIN3 (perilipin 3): S93
- PPP1R12A (protein phosphatase 1 regulatory subunit 12A): S844; S445
- PPP2CA (protein phosphatase 2 catalytic subunit alpha): S43
- PTGES3 (prostaglandin E synthase 3): S82
- RANBP2 (RAN binding protein 2): S1955
- RBMX (RNA binding motif protein X-linked): S295
- RPL10A (ribosomal protein L10a): S2
- RPL19 (ribosomal protein L19): S13
- RPS28 (ribosomal protein S28): S4; S41
- RPS6KA6 (ribosomal protein S6 kinase A6): S389
- SEC13 (SEC13 homolog, nuclear pore and COPII component): S184
- SHTN1 (shootin 1): S467; S502
- SNRPA1 (small nuclear ribonucleoprotein polypeptide A'): S212
- SRRM2 (serine/arginine repetitive matrix 2): S1101
- SRSF9 (serine and arginine rich splicing factor 9): S187
- SUB1 (SUB1 regulator of transcription): S104; S111
- SUMO2 (small ubiquitin like modifier 2): S28
- THRAP3 (thyroid hormone receptor associated protein 3): S232
- TIMM44 (translocase of inner mitochondrial membrane 44): S193
- TIMM8A (translocase of inner mitochondrial membrane 8A): S94
- WARS1 (tryptophanyl-tRNA synthetase 1): S351
